Disease: congenital myasthenic syndrome 11
Species: Xenopus laevis
Database: Alliance of Genome Resources disease annotations
Description: A congenital myasthenic syndrome characterized by autosomal recessive inheritance of low amplitude of the miniature endplate potential and current resulting from deficiency of Acetylcholine Receptor (AChR) at the endplate that has material basis in homozygous or compound heterozygous mutation in the RAPSN gene on chromosome 11p11.
Identifier: DOID:0110675
Synonyms: CMS11; CMS1E; CMS IE; congenital myasthenic syndrome 11 associated with acetylcholine receptor deficiency; congenital myasthenic syndrome 1E; congenital myasthenic syndrome IE
Parent terms: is a autosomal recessive disease; is a congenital myasthenic syndrome; is a Congenital Myasthenic Syndrome, with Facial Dysmorphism, associated with Acetylcholine Receptor Deficiency
Evidence codes: IEA electronic annotation

Associated genes (2):
- rapsn.L (receptor associated protein of the synapse L homeolog): implicated via orthology, IEA based on RAPSN (Hsa)
- rapsn.S (receptor associated protein of the synapse S homeolog): implicated via orthology, IEA based on RAPSN (Hsa)
